# GOBP_MESENCHYMAL_CELL_MIGRATION

Organism: Mus musculus
Source: MSigDB 2026.2.Mm, GO biological process

mesenchymal cell migration

Members (49):
Acvr1 Ankrd11 Bmp4 Bmp7 Cdc42 Cdh2 Cfl1 Coro1c Edn1 Edn3 Ednra Ednrb Efnb1 Erbb4 Fgf15 Fn1 Folr1 Gbx2 Gdnf Gfap Hand2 Hif1a Htr2b Isl1 Kitl
Lama5 Nrp1 Nrp2 Nrtn Ovol2 Pax3 Pax6 Phactr4 Phox2b Pitx2 Radil Ret Sema3a Sema3c Sema3d Sema3f Shh Smo Sox10 Sox8 Tbx1 Tpbg Twist1 Zeb2

Exact source: GO:0090497
